GO term: diacylglycerol metabolic process
Species: Schizosaccharomyces pombe
Database: Gene Ontology annotations
Description: The chemical reactions and pathways involving diacylglycerol, a glyceride in which any two of the R groups (positions not specified) are acyl groups while the remaining R group can be either H or an alkyl group.
Identifier: GO:0046339
Synonyms: diacylglycerol metabolism; diglyceride metabolism
Parent terms: is a acylglycerol metabolic process
Aspect: biological process
Evidence codes: IC inferred by curator

Genes annotated directly (2):
- dga1 (diacylglycerol O-acyltransferase Dga1): involved in, IC PMID:12963726
- plh1 (phospholipid--diacylglycerol acyltransferase Plh1): involved in, IC PMID:12963726
